# plasma membrane organization

Organism: Mus musculus
Source: miEAA, miRPathDB GO Biological process mature

microRNAs (2):
- mmu-miR-503-5p
- mmu-miR-664-3p
